Organism: Drosophila melanogaster
Source: Alliance of Genome Resources curated wild-type expression

Genes expressed here (1):
- exex (extra-extra): (pharate adult stage P8, in situ reporter) PMID:27168166; (pupal stage P6, in situ reporter) PMID:27168166; 1 more

Structure: adult persistent motor neuron 13-Ib A2
Motor neuron of the adult that develops from the larval VL2 motor neuron (MN13-Ib) in abdominal segment 2. During metamorphosis, it is remodeled to target the newly-formed abdominal 2 ventral muscle 111. This neuron persists into adulthood (Banerjee et al., 2016).
Identifier: FBbt:00047499
Parent terms: is a lineage NB3-1 primary motor neuron; is a adult persistent motor neuron
